Compound: PD180642
Species: Homo sapiens
Database: Probes & Drugs

Targets (16):
- GABRA1 (gamma-aminobutyric acid type A receptor subunit alpha1): biochemical pActivity 6.7
- GABRA2 (gamma-aminobutyric acid type A receptor subunit alpha2): biochemical pActivity 6.7
- GABRA3 (gamma-aminobutyric acid type A receptor subunit alpha3): biochemical pActivity 6.7
- GABRA4 (gamma-aminobutyric acid type A receptor subunit alpha4): biochemical pActivity 6.7
- GABRA5 (gamma-aminobutyric acid type A receptor subunit alpha5): biochemical pActivity 6.7
- GABRA6 (gamma-aminobutyric acid type A receptor subunit alpha6): biochemical pActivity 6.7
- GABRB1 (gamma-aminobutyric acid type A receptor subunit beta1): biochemical pActivity 6.7
- GABRB2 (gamma-aminobutyric acid type A receptor subunit beta2): biochemical pActivity 6.7
- GABRB3 (gamma-aminobutyric acid type A receptor subunit beta3): biochemical pActivity 6.7
- GABRD (gamma-aminobutyric acid type A receptor subunit delta): biochemical pActivity 6.7
- GABRE (gamma-aminobutyric acid type A receptor subunit epsilon): biochemical pActivity 6.7
- GABRG1 (gamma-aminobutyric acid type A receptor subunit gamma1): biochemical pActivity 6.7
- GABRG2 (gamma-aminobutyric acid type A receptor subunit gamma2): biochemical pActivity 6.7
- GABRG3 (gamma-aminobutyric acid type A receptor subunit gamma3): biochemical pActivity 6.7
- GABRP (gamma-aminobutyric acid type A receptor subunit pi): biochemical pActivity 6.7
- GABRQ (gamma-aminobutyric acid type A receptor subunit theta): biochemical pActivity 6.7
